Organism: Homo sapiens
Source: GTRD 20.06 (part 5 of 8)
Method: at least one ChIP-seq meta-cluster of the factor in the promoter, -1000 to +100 bp from the transcription start site

Bound genes, continued:
ATP6V0B, MIR933, DCTPP1, ABHD17C, ENSG00000254915, FLJ38576, MSTO1, RN7SKP14, SMG5, AL133410.1, CRLS1, FGF14-AS2, UBE2B, ANKRD34C-AS1, DSTN, TUSC2, SC5D, BLTP2, PRPF39, ENSG00000258623, SIK2, ABCB10, ZNF613, ENSG00000236172, RASA4,
ADCK2, MS4A7, LINC00173, ANAPC4, AGBL4, ENSG00000281348, MFAP2, AC092142.2, TAF5, ENSG00000225640, RPL17P41, RAB3GAP2, RAB30, APBB3, TENT5C-DT, STX16, SUCLG2, MAPRE1, ENSG00000256377, ANKRD17-DT, UBE2O, TP53I11, NMT2, FAM95C, LRRTM1,
MRPL48, SENP7, KIF27, UTP4, LOX, KCNMB4, ZNF564, LDHB, CHUK, AC233280.1, COASY, LINC01354, AL137796.1, SNRPD2, AC009309.1, AP3S1, ENSG00000255145, GRHL2, MRPS31P5, PAM, DAND5, CCDC149, SPATA7, ENSG00000217862, ROGDI,
SOCS5, FIS1, CNTRL, MIR5188, SCARA5, COX18, MICOS10-DT, RRM1, C2orf76, EGLN3, ADAMTS14, HMGXB3, RNU6-9, TXN, SMG8, SPIRE1, MAP7, RHBDF2, CFAP276, RC3H2, PPP1R1A, LOC100996437, RNF34, TCF19, CCNI,
MDH1B, H4C2, LYPD5, TRIM62, PSD, ENSG00000224614, CEP104, ZNF66, MFHAS1, AC010761.2, KLF13, AC012417.1, RPS2, PPP1R2, NUFIP2, HES2, AP003465.2, FAU, GPR151, EFNA4-EFNA3, FGFBP3, STAG3L5P, ENSG00000220412, DNAJB11, PCDHGA3,
RPL23P3, SCIMP, IBTK, ANKRD2, THRB, SOX8, TMEM18, TAT-AS1, RNU6-399P, SOAT2, G6PC2, FGFR2, ENSG00000203546, PMF1, SYCE2, ANGPTL6, KIAA1328, MIATNB, TIALD, COL24A1, YIPF1, GUSBP1, CP, FBXO22, ZNF45,
ENSG00000269307, FIZ1, TMEM52, ENSG00000267591, ENSG00000259687, MFNG, BMPR2, MTA2, SAP30BP-AS1, RPL26, LOC124900399, ENSG00000228616, MTCO1P20, AP000911.1, RNPEPL1, EZH1, CGAS, SSNA1, ENSG00000243403, RNF207, MTERF3, RPL37A, RN7SL382P, ACE, SEMA3D,
EPIST, PANK2, JOSD2, ENSG00000267858, PHF8, ZMIZ1-AS1, ENSG00000260404, ENSG00000255254, FEZF1, ENSG00000254363, RAB40C, ACVR1, AL161669.1, ORC6, AC126755.3, ENSG00000261863, AC008738.6, HOXD8, ENSG00000237493, ENSG00000267751, ENSG00000235350, ENSG00000258636, ENSG00000169093, CEND1, CAMKK1,
CHRNE, ARSB, NUDT13, RGL2, ENSG00000227036, TOMM5, SLCO4A1, PRIM1, VCP, MCCC2, ZMYM3, MT-TQ, PCED1B, ENSG00000245768, AVL9, UNK, ZYG11B, ANP32A, CCDC13, PNP, GRIK3, DDX23, SHISA3, NECAP1, RPL35P5,
TANC2, CA13, ENO2, RNF40, PCGF3-AS2, ZYG11A, TMEM253, RIOK1, DCUN1D1, ZNF596, PRX, CDK14, NLRX1, ENSG00000259475, THY1, CCAR1, PPFIA1, TRIM39, SIRT7, ENSG00000233594, TNFRSF10A-DT, DCDC1, ENSG00000273299, ABCA13, MLC1,
LINC02756, AL132711.1, LINC00665, SACK1A, MEMO1, CIB1, MPDZ, OSTC, TKFC, AC009269.5, MYO3A, MARK3, MEAF6, RPSAP19, TUT7, TCF12, NFATC2, RPIA, BCL6, MTCL1, UBE2I, RPL23AP51, XXYLT1-AS1, NDUFS6, TIMM23,
IL15, PPBPP2, INPP5E, UBQLN4, H2AZ2, TARBP1, TZMP1, AL109945.1, KNG1, SYNJ1, EGFLAM-AS5, PHF7, NOLC1, PDLIM3, HAPSTR2, LYAR, ENSG00000232320, AP1M1, TMEM87B, KMT2C, LOC105377672, SATB2-AS1, ZNF621, ARAP1, PCBP1-AS1,
AC093249.2, ERFE, CBX3, CCDC190, SH3BP5L, GMDS-DT, USP32, CDIPT, ENSG00000256925, LINC01606, MT-TL1, LOC124905170, IQCB1, LINC02901, REL, KLF17P2, ZNF101, DPH2, JMY, MIR5695, PHF3, FARS2, ZNF396, ASIC4, KBTBD11-OT1,
AC096745.2, AL450344.3, PITPNA, SLC25A5, PSMD7-DT, ENSG00000283023, ERVV-2, ENSG00000231802, TEX14, ZDHHC21, MAPK7, RHPN2, ENSG00000265136, EARS2, STYX, PEA15, DHRS4L2, SLC7A10, ACTN3, ENSG00000277119, TXNIP, AC099314.1, MAOA, SLC12A4, ENSG00000269038,
NOP56, MPV17L, IL17D, STRIP2, VBP1, AL355472.2, NUTM2A-AS1, PDE2A, SUB1, NECAB1, DHX34, KRT9, CABLES1, LRIG3, DPY19L3-DT, FAAP100, ENSG00000283580, ZNF286A, AP001267.1, ZRANB2, ANKRD13C-DT, RPL35P10, DGKD, SMARCD3, SLC35C1,
LRRC72, ANGPT1, COMMD3, CCR3, RPAIN, UBE2V1P10, RPS16P2, CHMP1B, HOXC8, SCML1, AL157786.1, RNF224, AMZ2P1, RPS10-NUDT3, YOD1, ENSG00000262352, TIPRL, HGD, TAOK3, NDUFV1, H3C4, ACTR2, DAAM2, CUL1, ENSG00000263627,
KPNB1, CACNA1E, IRF2BP1, MSH4, EMX2OS, DDX39B, TENM2, COL6A4P1, PTK2, AL359636.2, ENSG00000279993, ENSG00000280032, POLR2K, ENSG00000203706, CDYL2, ZNF264, LINC02482, HMCES, ENSG00000226900, SDSL, AL162430.2, AC022509.3, AC025437.2, ENSG00000258529, ENSG00000248993,
PHLDB1, RPL18A, LRRC14B, INPP5B, AC133919.2, MRC2, SFR1, RNF24, MCM7, UTP20, ZSCAN32, AC007378.1, AC012615.1, SAMD12, VPS11, TMEM196, MIR4266, AL844908.1, MCTP1, TCEA3, AIF1L, STX8, ACP5, HMGB2, ACOT11,
LINC02352, ENSG00000273084, DTWD1, MIR3165, ARHGEF4-AS1, XPC, ERI3, UCA1, ENSG00000277986, MTFR1, IMPDH2, C1GALT1C1L, LRCH3, BTNL12P, CCDC134, TMEM186, RN7SKP192, LRRC61, KRT18P55, ENSG00000213594, GPR89P, UBA3, DUT-AS1, LRRC23, AGTPBP1,
EGOT, ZNF223, SNHG18, FNTB, AC104564.2, CNDP2, ENSG00000267340, TBCD, CNTNAP2, FXYD6, KRT13, ENSG00000275527, CD70, TEP1, AC006483.2, UIMC1, SLITRK5, TAF1B, WASL, MT1F, PRCD, CYC1, ELOVL5, AC027307.3, HMBOX1,
EIF4B, ENSG00000255968, GNL1, PA2G4, ENSG00000238290, NAXE, NOTO, SPATA33, ENSG00000253395, ZDHHC8BP, NDRG4, BMP8A, TRAPPC2B, NDUFB2, GPBAR1, MMACHC, RPL10AP13, FPGT, FHAD1, TMEM263-DT, AC073610.2, PLSCR1, ANAPC11, ENSG00000278934, ALPK2,
HSF2BP, HSPD1, MIR6068, EMSY-DT, GPM6A-AS1, CDPF1, AC009336.2, HLA-F, EEF1G, GFM2, ENSG00000279221, SRGAP2C, EP300, SEPTIN7-DT, HGS, PRR5L, ENSG00000234690, AC139149.1, AC073046.1, ZNF594-DT, MHENCR, AC006058.3, FASTKD4, ENSG00000255300, CCNO-DT,
OLMALINC, PGCKA1, ABLIM2, UBE2S, CENPN, BCL2, PROX1-AS1, ENSG00000260526, TMEM229B, ZFHX2, LIX1L, TIGAR, LSM3, ENSG00000267422, DACH2, PSMD5, LEF1, PXMP4, DERL1, LOC107985643, TSKU-AS1, GOLGB1, LINC02112, ENSG00000249740, RPL23AP7,
BCL9L, ENSG00000271500, TXNDC9, AC007993.2, SCN1B, MIR1250, MASP2, ENSG00000255144, ENSG00000218617, CFAP251, AF127936.1, TMEM39B, FN3KRP, MIR9500, ZNF808, AC127522.1, C1orf174, PMFBP1, SNX13, ENSG00000223401, TIPIN, CD302, BCAN, REEP4, AC016738.1,
CHST13, ARHGEF26-AS1, STRIP1, OXNAD1, SLC5A12, CD79B, ENSG00000270761, ENSG00000229287, ITGB1BP2, PCSK6, PFDN5, ENSG00000142539, AL035427.1, RPL7AP51, CLDN15, ENSG00000237888, AC099343.2, RBM12, ENSG00000145979, ENSG00000215105, ZMAT1, TMEM167B, ENSG00000215838, MAVS, LOC105372710,
AL355870.1, TBC1D19, AC027644.3, GBX2, CD151, ENSG00000257135, ERAP1, LIMS1, TREX2, ESS2, FBXO44, ENSG00000215878, ENSG00000259349, ZNF593, TUBB8, TEX22, ENSG00000214999, TIMM22, UNC93A, ENSG00000234680, FBXO36, SOWAHC, KIF1C, CA5A, ADCY9,
LARP1, INHBB, AL162595.2, MIR4309, FAM111A, PABPN1, PDCD6, GNAO1, MTFR2, ENSG00000229332, TMT1A, GOLM1, CCDC184, HADHA, OPALIN, FDCSP, TMCC3, ZNF256, STX2, DAGLB, MED15P9, METRN, SEH1L, ANKRD65, SH2D6,
LINC01876, NME4, PUS10, APOL6, LINC02889, GALC, AC244453.2, WDR17, LINC01145, ANKLE2, ENSG00000273179, ATXN7L3B, TRMT6, ENSG00000243832, KIAA0232, HINT1, SCYL1, AHSA1, C19orf73, AP003419.2, AC012508.1, SPTAN1, ENSG00000261265, RCN3, LTN1,
GOLGA7B, ARFIP1, LOC101927468, SLC33A1, NCKAP1L, RAPGEF4, CCT6P3, PHB1, ENSG00000283515, MIR4492, PLA2G2A, PIWIL2, ACTR3, IDH1-AS1, ZNF702P, ENSG00000258677, AIPL1, ENSG00000277427, ENSG00000249240, PGPEP1, EFNB2, DHX37, CMTR1, EFCAB6-DT, EDN3,
LCIIAR, RBBP8, LPP, SCEL, NPR3, GLRA2, CPSF2, CAPRIN2, ENSG00000215447, ENSG00000260430, AP3M2, RNU6-992P, AC018653.1, MAB21L3, PARM1, PDIA3, MMADHC-DT, AP000769.2, DLG3, RBM22, RPS21, UGT1A10, POMGNT2, RPL34P24, ENSG00000264538,
RIPK1, PCCB, PARN, NUDCD2, AKT1S1, TAB1, EPS8L3, GRIN3A, SLC39A1, ENSG00000223774, KANK1, DIPK1A, NUP62, PRR13, SERINC5, LRGUK, WDFY2, NCAPG2, CCDC47, NSUN4, RNVU1-6, CERT1, ENSG00000269403, FOXA1, SELENOTP2,
CFD, MIRLET7IHG, ENSG00000251675, ENSG00000238279, LINC01132, YDJC, ENSG00000225264, GOPC, ENSG00000227925, ENSG00000215067, MED26, KATNIP, SLC4A8, SZT2, AL359710.1, SCO2, TACC3, AC011498.1, NOL12, YAE1, ABCD3, AMD1, NAP1L1, PDLIM2, SLC26A2,
ZC3HC1, ENSG00000176654, RXYLT1, SYBU, ENSG00000232298, ENSG00000253882, ZNF888, ARHGAP29-AS1, LINC01159, CLTC, ENSG00000244065, SUGT1P3, MIR3646, ENSG00000184220, ALDOA, ROR2, CENATAC, AL121892.1, AC069148.1, SELENOO, NKILA, ARHGAP32, NGRN, TESK1, ENSG00000216560,
TTYH1, SERPINB2, ZC3H6, IGLV2-33, PROB1, DENND10, CCL26, DAPK3, PSMC3, DYRK2, ENSG00000230185, TMEM102, HECW1, CD300LG, ZCCHC18, BLOC1S3, COL6A1, ALDH1A3, SLC9B1, ENSG00000267852, ENSG00000259164, LINC01399, AGBL5-AS1, SORL1, RAB23,
ENSG00000172974, CHORDC1, COSMOC, HSP90B1, CSMD3, GPRACR, DUSP19, MAGI1, ABCB1, RAE1, AL135905.1, ANTKMT, ZCCHC9, GFER, TRIB1, PDK1, ARL6IP5, PRR36, LOC105373496, CDS2, AC110769.2, SPINDOC, MELTF-AS1, CTTNBP2, GPR85,
KRTAP13-2, TRIM36, UVRAG, IST1, SPR, IFT172, CDC16, IL1RAPL1, CNOT9, RFPL2, AL590302.1, SLC25A42, OSM, ITGA1, ENSG00000176659, ELANE, PTP4A1, ENSG00000271119, AC078883.2, LINC00667, TMEM116, MTCH2, LETMD1, RNU7-75P, C4orf51,
ZNF433-AS1, IDNK, CABP1, RAB43, TP53I13, ERBB2, RASD1, RNASE11, ENSG00000273596, ENSG00000244153, MLLT10, AMMECR1L, C19orf44, TRA2B, PFDN6, H2AC6, SPCS3-AS1, DNMT1, ISG15, AC019254.2, DKK3, FBN1-DT, ERICH6-AS1, ENSG00000261437, EPB41L2,
HNRNPDL, NVL, GRM7-AS3, RPL7P12, MTIF2, ENSG00000217159, WASF3, DCTN2, BAG6, ADGRE2, MYH9, GNL3, RNASEH2B, CXADR, RIPOR3, ENSG00000235822, ACBD7, ENSG00000235237, VWA8-AS1, LOC124904544, CIC, FRG1-DT, CELF3, CD3E, ZNF684,
FAM86C1P, AP001432.1, UPF1, EXOSC2, LINC01572, PDCD11, CCT6B, ERMARD, GEMIN2, PCM1, KRT19P6, SLC61A1, NUS1, CACNA1G, TMEM74, ENSG00000258038, MSRB1, NOP58, LOC102723324, AC064801.1, ENSG00000064489, SYNRG, PHYHIP, ATP5PD, RPL5P24,
S100A14, ELP3, MDK, KANK4, ENSG00000240291, SCAMP3, VEGFA, LDC1P, EMG1-1, BPIFB2, TMEM91, ACVR1B, GALNT7, GPAA1, MIR4754, LINC02093, AP001107.5, ENSG00000159712, CYP17A1-AS1, MTND2P33, ANKRD13B, ENSG00000283133, DHDH, DNAJA2, AHRR,
AC128709.3, F2, RFX6, P3H4, KCNJ13, ALDH7A1, ZNF397, ARMH1, NANOS1, CAMKV, AC145285.2, ENSG00000268744, DNAAF10, DNAJC17, SEC61G-DT, ORAI2, CCDC82, LOC102724159, AMZ1, PPP1R42, ZNF322, RGS19, KAT7, HERC1, NLGN1,
KIAA1755, RPL35P1, LYRM7, AC114803.1, RPL21P19, ZMYND19, ELAPOR2, SRSF10, GCH1, CAPZB, ZNF260, AC012442.2, LOC105372725, STXBP1, ENSG00000272269, MRPL37, MAP2K5, CELSR1, ENSG00000227295, MOGAT3, YTHDF3, NCBP2AS2, KIF23, AC125494.1, SIAE,
CDH24, AC124798.1, MUC3A, LOC124906377, RORC, CYP1B1-AS1, BCAR3, MTLN, DPH5-DT, RAD18, PAQR5-DT, AC009093.2, CCDC33, ARL2-SNX15, UMODL1, NTRK1, RNU11-5P, KITLG, ENSG00000260123, TBC1D8-AS1, ENSG00000257808, SLC39A3, ENSG00000250385, ADD1, MEGF9,
PKNOX1, AKT3, LOC729732, MRRF, LINC02897, ENSG00000228432, NTN1, ITGB4, PRSS58, ACVR2A, MIR4507, RNU6-1219P, TMEM82, CENPW, PPP3CA-DT, PTOV1, NDUFS7, SCARNA4, GUF1, ERICH4, ZNF609, ENSG00000261832, GPI, ACKR2, ZNF329,
ELOBP4, TOB1-AS1, ENSG00000223503, UBQLN1, HPCAL4, S100A1, IPO8, AP000879.2, ALG13, CDC6, SOX9-AS1, BRD3, TNFRSF10B-AS1, ATP4A, THAP2, SLC7A6, CLHC1, RRP1B, BRPF1, NUBP2, SPO11, CD19, KPNA6, NFAT5, MAPK8IP3,
ARRB1, HLTF-AS1, ADGRB3, AC016396.1, MIR181A2HG, TMEM30A-DT, ENSG00000274225, PWP1, TMEM106C, KLF14, ZSWIM5, CSNK1A1, PLK3, GASK1B, ENSG00000186184, UBR3, KLRG2, GSK3B-DT, AJUBA, MROH6, AC004946.2, ENSG00000280212, MUSTN1, NAA60, ENSG00000267282,
LPCAT4, ENSG00000181135, GHDC, MRPL12, BMERB1, ENSG00000196433, POLR2J2-UPK3BL1, NACAD, NUDT18, PPP2R3B, INSIG2, IFNA2, RAB18, GPATCH3, CRELD2, CHRM1, AL355482.1, TEKT3, ACTR6, ENSG00000279149, PTPN23-DT, ENSG00000230331, DPP4, RF02164, ENSG00000279114,
SEC23A, CDC45, SDR16C5, P4HB, MRGPRG-AS1, RNU6-869P, MORN4, AC111198.1, ENSG00000236153, AC068205.2, RNF146, ENSG00000281472, GSC, LINC00562, ENSG00000150526, C3orf86P, LAMC2, ENSG00000111671, SNORD3J, CYP4B1, IGSF9, SEPTIN10, NDUFS3, AP1S3, SOCS4,
ENSG00000230295, CPD, SOCS3-DT, MIR3613, ENSG00000220804, AKR1E2, BAP1, NCS1, FGFBP1, ENSG00000226263, EHBP1L1, SEMA5A, ENSG00000261804, ITCH, AC012313.7, RBM48, CTHRC1, G6PC3, REEP5, RUNDC3A, KIAA1958, HHEX, IFT52, RNU2-4P, ENSG00000236200,
AC079790.1, KDF1, IL36G, ENSG00000273373, C1orf56, SDK1, PAF1, AC112907.3, ENSG00000239523, CYP4V2, SAT1, FAM171B, NRXN3-AS2, AC012368.1, ENSG00000185168, IRS1, SMC6, SNAP25-AS1, WDR38, COX11, AZIN1, AC027451.1, TMTC2, LINC03048, WASHC2FP,
RPS15P2, ROPN1L, RHOA, HEY2, ADGRE3, MIR5681A, SLC8B1, KLF2-DT, STARD3NL, TMBIM6, RPL36AL, PURG, ENSG00000260000, KCNJ10, RNVU1-19, RNA5SP138, ZNF442, BCAS2, RAB6D, PLAAT3, NCOA3, LARP1B, GALNT2, SPATA24, CD93,
CSTF2, FDX1, F10, RBBP7, ENSG00000255663, BEND3, DKKL1, SORBS3, PSMC1, RPL23A, EIF4E3, SYNE3-AS1, ARFGEF1, ST3GAL2, RHOG, LXN, RNU4ATAC11P, NFIC, TM4SF1-AS1, ENSG00000239985, NRXN3, USP13, ENSG00000248926, GARIN1B, GYG2,
RAB27A, OIP5-AS1, NDUFB10, ASAH1, CGN, TNFRSF8, KLHL25, IL2RG, DDO, MPDU1-AS1, HSP90AB1, LSM11, POLR2J3-UPK3BL2, EFNA3, ENSG00000260991, AC004908.2, TTLL7-IT1, FSTL4, COXFA4L2, AC007375.3, ENSG00000248778, SUN2, PPP1R1C, AC008572.1, PARP15,
TEN1, SGCZ, PQBP1, MIR1284, SPATS2L, NBPF12, ENSG00000253917, NUF2, LIG1, UBE2L5, SCG3, ENPP5, AC134349.1, MIR4257, DLG2, LDLRAD1, RHOD, CROCC, IPO4, MGAT5B, MTHFD1, FANCA, CIAO2A, LOC124900306, BBS4,
MKRN2OS, CLSPN, LY86-AS1, RPS6P17, MAP3K15, OLR1, FLNC, ENSG00000248949, ENSG00000230695, KIF21B, ENSG00000268173, LMAN2, ADCY1, RAD54B, ENSG00000278822, ZNF33B, PEX7, STOX1, ENSG00000227959, KIF19, PCDH7, COX6CP18, VCL, CCNQ, RPL31P23,
TARDBPP2, RPL38, PCID2, GRIN2C, ABCC3, SCAPER, SLC71A2, LINC00261, TPK1, PSME3, SOX1, PHF23, SRP14, AC011445.1, ARRDC1, EPHA3, AL589843.1, MFSD6, IGF2R, CHFR, FAM86FP, ZSWIM1, SLC39A7, ENSG00000283228, ENSG00000267165,
SNORA61, ASXL3, ENSG00000258253, MSH3, ENSG00000249650, PHYHIPL, PCDH19, TRMT13, ENSG00000280893, NAPB, CDK2AP1, PRAME-AS, LOC284798, CCDC107, PGM1, PTPN23, ENSG00000259669, RHOBTB3, PPAN, SNX8, AL139288.1, RN7SL432P, SNHG7, CEP120, RNU6-1159P,
FAF1, AL358473.1, GSPT1, OCLN, RAB8A, CRADD, RNASEK-C17orf49, PTP4A3, YLPM1, BACC1, PSMA6, GJB2, TM9SF3, MRPS6, WDR1, NELFB, UBXN11, MIR103A2, API5, PACSIN3, AC106874.1, TRNP1, MIMS2, LINC01229, CTSD,
LPIN2, LOC100652758, DNTTIP2, KCNH5, ENSG00000276609, SPACA5, HSD17B12, RNF123, ZNF414, COA4, CYBRD1, DCTD, CCDC112, SCN3A, CIMIP7, ING2, ZNF182, CDR2, ZFYVE21, COX10, AC008147.1, CATSPER2P1, OBSL1, IQGAP2, SPRED1,
PLXDC1, AL442067.2, SYPL1, ANXA10, PDE4A, MAPKAPK3, SWT1, FRYL, RPL13P8, FAM135A, TAF2, WWP1, TSNARE1, PLEKHG6, ENSG00000270435, AL359182.1, PPP2R5E, SNHG16, PRKCQ, GSK3A, DAP3, EFCAB6, CES4A, MIR6825, MAGED1,
DOK4, C5orf63, ANKRD52, RPL7P30, IMP3P2, DPP3, MIR3189, LOC100288637, ENSG00000269514, ENSG00000265313, ENSG00000272967, VPS4A, ADH4, SLC22A20P, ENSG00000226355, AC048341.2, MKI67, TGM5, PTGS1, IFTAP, SLC25A6, ARGLU1, ENSG00000258924, LRPAP1, CACFD1,
USP54, CRACR2A, ENSG00000179362, FAM3B, ATP11A, BCKDK, CSAG4, TBP, SCIN, RNY4P24, GTSE1, HSPA5, AC027804.1, CEP89, DNAH9, KIRREL1, TATDN2, EPB41L3, SCAND3-AS1, IGDCC3, ETV7, TMEM42, PHYKPL, AL133387.1, WDR35,
TCEAL9, ENSG00000223847, FERMT3, POC1B-GALNT4, S100A13, C10orf113, TRPC6P7, KLK10, ITPKC, TRIQK, GNA14, LUZP1, COMMD6, AC093627.3, AC087276.2, SCN8A, CT75, SNIP1, RPS15AP37, APH1B, CILP2, TAPT1-AS1, CIMIP6, RNF217-AS1, MAFTRR,
CCDC137, ENSG00000267653, ARVCF, LIPC, SPDL1, MTND2P26, AC091062.1, SF3B5, HK2, AL512380.1, LY6G5C, ACOT8, TTC39A-AS1, MTND1P5, MCTP2, SKIC8, SPATA6L, AF240627.1, ENSG00000246250, METTL14, UQCRB-AS1, POC1A, ENSG00000257319, ENSG00000201533, TSPAN4,
ENSG00000256159, ENSG00000279589, ZNF141, SUN3, RN7SL688P, NAA50P2, PSMD9, ITGA5, ENSG00000230385, PAM16, HES1, PRRT3-AS1, ZNF449, DYNLT1, BRWD1P3, PSMD14, ZNF582, IL9RP5, WDR5B, OGDH, SCD5, RPS17P6, GSG1L, RRAGB, HAUS1,
SMNP, LOC100129434, KLK11, G2E3P1, ENSG00000204860, ENSG00000278039, F11, RNU7-24P, STRN3, AC010997.3, DDN-AS1, ENSG00000271437, PALM3, NCCRP1, ENSG00000260352, ZNF691-DT, CPNE4, SH3BP4, SH3BP1, ETV2, RTKN2, NCOA6, PIP5KL1, SEPHS2, PHF6,
PLGRKT, RFK, CLPS, TGS1, ZNF331, LRRC19, CHD4, TMEM126B, SCAT8, AC018730.1, AL078645.1, FYTTD1, GIMAP8, PODXL, PROCR, THOC5, BAZ1A-AS1, ENSG00000262304, TMEM178B, CLDN7, AC010542.2, SRSF11, ZNF326, ENSG00000258507, ENSG00000253438,
MIR27B, PER3, TRMT11, SLC6A12-AS1, ZNF772, TGFBR3, COMT, ATG9B, ERCC8, RRN3, ENSG00000263620, RAB17-DT, ENSG00000260170, SLC39A13, GNAT3, NEURL3, C13orf46, LOC100131785, ARF6, CXCL12, USP11, KCTD15, ENSG00000226954, CYP4F3, EGFL8,
NAALADL1, VPS29, PPM1B, ORMDL3, RAB31, CCDC122, WTAPP1, FBXL20, AC020910.5, PGBD2, SLC8A3, ENSG00000274259, CRISPLD2, TSPAN17, LINC02068, POLR1H, CYP2U1, FYN, ARL5C, ALKBH3, MED24, LINGO1-AS2, PRPF3, RFC1, ENSG00000230658,
FHIT, SFPQ, SMPD1, ENSG00000234279, SH2B1, THAP8, RAB5C, PIGV, NABP1, COPS9, H1-2, IKBIP, CCDC42, AC084211.1, CNOT2, MZB1, GABARAPL1, PKIA, H3C9P, ENSG00000250721, PSAPL1, PLPP5, AP000692.2, ENSG00000220908, PIGB,
HSD17B4, ATF1, DEGS2, AC104461.1, RAG2, ITGB3BP, NEDD1, ENSG00000237054, AC067930.1, ABHD14A-ACY1, AC005540.1, BRME1, ADPRM, ZNF518A, TMEM185A, CACNB3, TMEM141, ENSG00000245526, BLOC1S5, APTR, LARS2, ENSG00000273184, RAB2A, LBHD1, WDSUB1,
MAP7-AS1, MEIS2, CMAS, AC109322.1, CHRM3, SPHK1, ENSG00000233825, BCL2L13, HOOK2, ZFYVE16, ENSG00000280317, NDUFA7, AC021594.2, SNORD5, EFNA1, ENSG00000268790, MKNK1, PLEKHA7, TMEM140, FAM21EP, PHF12, ENSG00000258569, SNAPC5, SAMD4B, PTPN9,
ZNF284, SOX21-AS1, MIR200CHG, AC023794.5, KBTBD6-DT, PABPC1, HAPLN2, APOD, SIRT3, MYO7A, GAB3, EEF1A1P23, VTRNA2-1, SCRN1, E2F1, SLC66A1LP, ENSG00000226239, ENSG00000268564, ENSG00000253330, ZNF599, SUGT1P4-STRA6LP-CCDC180, HHLA2, NANS, ENSG00000246263, AC068790.6,
LOC101928389, GDPGP1, NDST1, AL031768.1, GLTP, RN7SL681P, KIF5A, GALE, CDK11A, AL136361.1, PTPRF, MUC12, AVPR1B, KIAA1614, SNX16, AC023302.1, RPL17P20, RNF103-CHMP3, MYMK, PCYOX1, A3GALT2, ZCCHC7, NUCB2, ENSG00000256514, COX6B1,
FANCI, C5AR2, PRLHR, GJB4, VANGL1, TTLL5, AC104365.3, TAF8, SPATA1, PDGFRB, ZNF267, LOC101927609, CCNJ, MIR5696, RGMA, GPC4, ACTN1-DT, IL10RB, TRPS1, ENSG00000205622, RHOQ, ZBED1, SRA1, AC002310.4, MTND1P36,
ENSG00000234984, XRCC5, ENSG00000225046, TRIP12, C6orf89, ETV1, LYPD3, OVOL2, LOC100128362, ENSG00000271264, ZNF695, LOC105371574, PSMA2, SORD, CHRND, ENSG00000276805, AC106820.4, EDEM1, SPOP, LINC03106, PRPSAP2, SNRPN, RPS3AP3, ENSG00000217094, SYNM,
UTP14A, ENSG00000224157, WASL-DT, EFCAB11, HAS2-AS1, MDP1, ENSG00000237352, KDM1B, RNU1-2, ENSG00000225850, AC087752.3, SCAF1, SYT17, ENSG00000278708, KATNB1, ENSG00000247373, LRP1B, TAFA2, ENSG00000229947, CFAP57, RACGAP1, RN7SL484P, ZNF169, APPBP2, ZFTRAF1,
ARB2A, SNORA50C, PNPLA2, LYRM1, ENSG00000251249, STYXL1, RAB4B, ARL6IP6, ENSG00000182621, RNF168, AC012358.3, RNU7-30P, CHRD, LOC105378482, PRELID3B, GPR61, HOMER3, PRPF39-DT, MAP3K3, SYT5, PHF14, ENSG00000279613, TMX2-CTNND1, RPL34-DT, ELAVL1,
CPNE2, AC091045.1, RNVU1-28, CPAMD8, CYP2W1, DDI2, AL158211.3, ENSG00000203804, ZNF575, ENSG00000270228, CRTC2, MPG, PCAT19, ATP5MF, U2SURP-AS1, BNIP2, FUS, NR4A1AS, MRPL10, ENSG00000216775, LRAT, SLC6A15, AL139246.4, TIMM23B, PDSS2,
SPRYD3, LINC01260, ENSG00000281325, SLC20A2, SUOX, RPL36P17, EFHB, RPH3AL, INPP4B, PPP2R1B, SKP1P5, ENSG00000259060, ENSG00000254732, CTNS, ADAM15, AC078802.1, SPAG7, CETN2, AFAP1, PJVK, TGFBR3L, AP001619.1, AC079834.2, CHAF1A, FBXW2,
ENSG00000224467, IRAK2, ARHGEF7, SCAF11, MLF1-DT, ERGIC1, TEX264, MAN2B2, EGLN2, TSPYL2, DCC, PYROXD2, B3GNT2, KREMEN2, Z97192.1, CTR9, ZDHHC12, NAPRT, ENSG00000253477, GAS2L3, AC004948.1, NINJ1, MIR7845, ENSG00000272086, P2RX4,
ZNF783, MIR3193, NSL1, DCN, AC010320.3, CEP44, ARC, KRAS, CCN3, ENSG00000271538, TRAPPC11, PEDS1, ZNF271P, ZNF557, NXNL2, AK8, EYA3, HHIP-AS1, KMT2D, ENSG00000260173, C1GALT1, ENTPD6, UBALD2, ENSG00000231265, PRRT1,
EIF4E1B, ENSG00000225039, SGO2, AC243960.3, GNG8, ODC1, DENND4A, ZNF622, LOC124900256, C1orf53, SLC4A3, AC093248.1, TRPV6, SEC23B, ENSG00000244879, ACCS, PDZD11, KCNA4, AMPD3, ZNF493, TSPAN3, ENSG00000233639, SLC18A1, BBS10, MVD,
DHX40, ENSG00000260479, DNAAF4-CCPG1, PROSER3, RABGGTA, IGFL4, AL008635.1, CDHR1, AC023794.6, DPP9-AS1, AGPAT5, PTPN4, TAF13, NQO2, DNAJC4, CD300LD-AS1, PSMD11, GPA33, RNU6-919P, ENSG00000228340, TTC23L, CLDN23, ZBTB7B, BDH1, GTF2H4,
SCMH1, AL445218.1, CYGB, ENSG00000254762, CAV2-DT, INCA1, ENSG00000278922, MCM3AP-AS1, HDAC1, MSL1, LPAR1, MTFP1, AC007731.3, IFT81, RBM43, IL6ST, ENSG00000231196, DGKB, LEMD3, NADSYN1, ELOVL2-AS1, FHIP2A, SCO1, CEP85L, CYP39A1,
ENSG00000248626, CFAP97, ADRA1D, ATP5MG, AC009090.3, SQSTM1, TOP1, COX8C, AC007881.3, LEKR1, SLC25A27, MBD5, RPL31, AURKA, BMP10, RN7SL521P, MICU1, NPHP3, COA6, DEGS1, NSUN3, RNF152, LINC02870, TEX14BP, TDH,
VHL, COQ10B, PPHLN1, STIMATE-MUSTN1, TBCC, MLNR, EEF1A1P35, TINAGL1, MTND5P25, JRK, THRAP3, CCDC9B, MARS1, ZNF85, DCXR-DT, DHX38, IFT25, SLC39A11, SNORA1, USP33, S100A10, RUNX3, RNU6ATAC19P, RRBP1, NHLRC4,
PLXNA3, PRRG2, AL161772.1, CATSPERD, SLC2A8, GNA14-AS1, TUBA4B, ALKBH8, MIR1228, KRT7-AS, POPDC1-AS1, UBTD1, MAN1A1, HNRNPUL1, ENSG00000260927, ENSG00000225938, RBM12B-DT, TTC28-AS1, RNY1, ENSG00000226819, MIF, RCL1, SLC49A4, DPM3, ENSG00000257658,
TSNAXIP1, DNASE2, UBOX5, ENSG00000257664, PLXNA2, ENSG00000280248, LRRC32, BMP2, LOC124906712, TMEM217, MCM5, SRRT, TRAV8-2, ENSG00000262099, WDR93, POR, MTMR3, TRAIP, SLC37A1, PSMD4, ABRAXAS2, ECHDC3, ABHD10, ZZZ3, CSTF3-DT,
AC096992.2, NHEJ1, IARS2, PRKAR2A-AS1, CYB5A, ATP5F1B, RNU6-1236P, PRMT2IP, PTAR1, AC001226.1, ENSG00000257488, KLC3, AC016876.3, ANKFN1, C16orf95-DT, ISY1-RAB43, ABCE1, DDIT4L, ZNF516-AS1, BMPER, PAPOLG, PIEZO1, SFXN4P1, AKNAD1, AQR,
BCAM, LOC101928796, POLR2J4, ENSG00000159216, RNF185, NIPA2P1, RHBDD1, N4BP1, OGFR-AS1, SNORA48, H1-0, ALDH1B1, AC009133.2, ZAR1L, PITPNM1, BBOX1-AS1, ATP8A2, CUL7, MYO1E, ELFN2, FOSL2-AS1, EMC4, AC142472.1, PIP5K1A, ENSG00000276067,
SETD4, NONO, DICER1, PPP1R3D, ENSG00000258790, ITM2BP1, EPHX2, FUOM, UTP6, CYLD, UPP1, NSMCE2, RPS5, STAR, ENSG00000248161, AL133297.1, LINC02280, DNAH6, DXO, PLEKHG5, GMNN, PIK3CA-DT, ACKR3, AHSA2P, AK3,
ERAL1, SNTG1, USH1C, KSR2, AC008608.2, ZNF852, GAL, AC010223.1, PATL1-DT, DOT1L, SLC25A47, ATF7IP, CFAP61, TMEM161A, TNIP2, ANKRD40CL, UNC119, QTGAL, ENSG00000237499, ENSG00000251535, ZNF517, ZFR, BMAL1, AL118558.3, CCAR2,
ENSG00000255139, KCNJ5, IGFBP7, FBXL7, ZFPL1, ENSG00000241098, POLG2, ENSG00000256950, SLC9B2, EMC1-AS1, DDHD1-DT, ENSG00000248925, GSTM3, LINC01816, DENND5A, THAP6, MIR5691, ELP2, MOAP1, ENSG00000231207, TREH, IQUB, RXRG, PLCD3, RPS7,
RNU6-73P, ACAA2, ENSG00000223791, HACD3, ASRGL1, NEU3, PHF10, SNTB1-AS2, DPP10-AS1, ARMC9, ZNF699, MCF2, INGX, ENSG00000279255, JCAD, RPP38-DT, MIR6781, NHERF1, BABAM2, PTPRA, SHBG, SLC18B1, FMNL2, SLC36A4, ST6GALNAC6,
ZNF233, MOSPD2, GIGYF2, ENSG00000238266, PDIK1L, OR5I1, EFCAB14-AS1, AL121820.2, ATP5PBP2, PLA2G12A, ENSG00000120709, DPM2, AC100778.3, TMEM121, NTNG2, HAAO, CDKN2AIP, GLTPD2, STRADB, UCK1, PTPRG, PMP22, ENSG00000225173, DENND6B, EDAR,
ZNF701, ENSG00000237490, SPATA2, MAZ, TUT4, LINC01910, ENSG00000263307, AL136141.1, FAAH, DNAJA2-DT, ENSG00000280435, SNAP47, AL353581.1, ENSG00000283533, AP4M1, USP39, ENSG00000223635, AXIN2, RMND5B, ENSG00000260870, LGI4, COQ2, ANPEP, PICALM, GLB1L,
MT-TN, CHCHD3, PRSS51, ENSG00000230201, ENSG00000213888, ESRP1, SCAND1, PANX2, NGEF, GDA, SH2D7, RNF115, EVPLL, LRRC20, LAMTOR5, MPHOSPH6, MYEOV, AL354733.2, SLAIN2, CASC3, PRKCD, FBXO38, NMUR1, MTCO2P20, MDH2,
AC133552.5, MAK16, KDM6A, GABBR2, IFFO1, ENSG00000250910, HLA-F-AS1, CDKL3, CCDC38, CHRNA3, OSBPL6, H2BC21, SMIM10L2A, PNO1, LRRC8B, GBF1, IGF2BP2, ENSG00000267756, AC040914.1, RNU6-728P, ENSG00000261067, UBE2E2-DT, ENSG00000241146, ENSG00000245330, ENSG00000228242,
SDF4, SLC30A4, KCNC4-DT, HILPDA-AS1, C2CD5, AC114810.1, QSOX1, ZNF71, MLST8, LSAMP, EIF4G3, PLEKHO1, RRS1-DT, MAST1, KRT2, NSMCE1, PARP14, NIPAL1, NEK1, RGP1, RNU6-733P, RABL3, SULT1C2P2, VTCN1, BTBD8,
PCDH9, TBCA, CPXM1, RAB35, ENSG00000260057, PARK7, GNRHR2, UBE2Q1, AC011363.1, ADGRF5, AAK1, EOLA1-DT, ZNF597, RCC1, ZSCAN26, MIR3926-2, AC137894.1, PABIR1, SLC25A11, STX11, INSL5, ENSG00000259441, CHST10, TCN2, APEX1,
AL109614.1, IKZF2, DENND6A-DT, NGLY1, F2R, EIF1AX, C6orf62, ENSG00000263809, AL591895.1, ENSG00000273904, AL357078.1, ENSG00000178636, MARCHF10, LOC107984399, ST6GAL1, SKOR1, CEP170B, SNTB1, H3P41, CAPZA2, SUGT1, RAI1, ARPC2, TM2D2, ENSG00000227907,
STX3, SNORA63, AC105137.2, CCND3, ENSG00000249846, CREB3L2, AC016831.1, EPM2A, CNNM4, SLC25A53, MSTN, AL592043.1, SINHCAF, TWSG1, LDLRAD2, HOXA1, OXCT1, ZSWIM2, UBE2V1P4, LOC101927588, CGRRF1, MICAL3, KRT10-AS1, ACTR1B, TADA2B,
RANGAP1, ENSG00000278013, AC091965.1, BARX1, AC009108.2, USB1, AC004069.1, ENSG00000278963, TIPE3, EIF4H, RPS6KA1, ENSG00000228481, SOX12, TMC7, ENSG00000261227, MTERF2, ABCG1, SLC60A1, ABLIM3, AC020891.1, ENSG00000235159, SLC60A2, LAMA4, TBX6, LRRCC1

Factor: TFAP4 (transcription factor AP-4)
